# ZNF845 (zinc finger protein 845)

Organism: Homo sapiens
Source: ChEA3 tissue library, liver
Content: genes co-expressed with the factor in samples of this tissue

Co-expressed genes (300):
OBI1 ARK2N CREB1 CSNK1G1 ZNF137P CASP8AP2 ALG10 PRIM2 PARG CSNK1A1 CTD-2116N17.1 EDRF1 SPIN4 TMF1 ZNF518A WRN ZNF525 ZNF267 BMS1 CSPG4P11 CSNK2A1 CENPN ZNF550 ZFP90 MRPS31P4
ZNF813 SHQ1 SMG1P6 PAX9 ZNF701 CSPG4P10 HSPA14 RPL7L1 PARGP1 ERCC8 SLC30A5 CHFR AC092835.2 ZNF816 BEND3P3 HAPSTR1 CTD-2331H12.8 ROCK1 RP11-170L3.4 RP11-119J18.1 NOL10 FAM53C STRIP1 RP11-55J15.2 TBC1D14
RP3-465N24.5 SGO1 RP11-611O2.3 RBBP4P2 ULK4P2 KRT18P7 ZNF322 RP11-27I1.4 MRPS31P5 ZSCAN32 PALB2 PPP1R2 E2F4 ZNRF2P2 ZNF718 BMS1P4 C3orf38 RPS4XP16 ZDHHC20 DNAJB13 OR2C3 API5 TSTD3P STXBP5 RRN3P2
SMURF2P1 AC092798.2 FSIP1 AC093724.2 SUGT1 GFOD3P RP11-15H20.8 RP11-23J9.7 UBE2Q2P2 GLUD1P3 RPSAP41 STAM MATN1 DCP1A GPN1 ANKRD18EP RP11-458D21.5 GAPDHS VPS11 CDC14A RP11-252A24.2 PRPF18 HAUS2 PDPR RPL13AP7
MED27 SUGT1P1 AC004381.8 RP11-145E5.5 DFFBP1 RPL23AP53 LRRC63 IFT70B RPL13AP6 CTC-250P20.2 SPECC1L-ADORA2A ZNF512 SLC25A51 CERS6 RIOX1 RNF2 CA5B TTBK2 RP11-727A23.1 RP11-848P1.9 HMGN2P35 CTC-308K20.4 NR2E3 RP11-100G15.12 CTB-20D2.1
ZNF765 RP13-228J13.10 DHX57 SCAMP1 RP11-453E17.3 LA16C-306E5.2 RAB40A RP11-307N16.6 NKAPP1 CHRNB2 SPTLC1P1 RPL23AP11 GPR61 ZNF705EP RP11-834C11.7 SUGT1P3 GS1-259H13.13 USP3 ZKSCAN2 KIF27 METTL6 LRRC7 ZFAT H3-7 DENND6A
CTC-527H23.1 ERICH6 RP11-330M2.4 AC010547.9 EXO5 PCBP2P1 AP4B1 SPTLC1 ENPP7P4 H3P4 RP11-478C6.2 GUSBP1 NANOS1 C3orf80 CTD-2666L21.1 RP11-322E11.6 NFATC3 AC010642.2 ULK4P1 DNM1P51 GRPEL2 CTD-2313N18.7 GBGT1 BRD3OS CH17-478G19.2
AP002884.2 SASS6 GAN RP11-123K3.4 MIPEPP3 GNRHR BEND3P1 EIF4ENIF1 ARIH2 EIF2AK3 RP11-274B21.13 ST3GAL1P1 WASHC2FP UNC119B AC213203.1 GPR79P RP11-382B18.5 RP11-23J9.6 NBPF5P AC243587.1 HMGN2P5 SMG1P2 TPTE2P5 FAM91A3P LRTM3
FAM91A1 AC018804.6 PTCHD3P1 RPL23AP17 UBE2L2 RP11-723O4.3 RP11-206L10.8 RPL23AP34 RP11-475I24.9 SVIL2P LMAN1L RP11-553K23.2 RAB11FIP2 ALX3 XXBAC-BPG181B23.6 HNRNPCP2 RIC1 FUT4 RP11-343C2.9 THAP9 RP5-1099D15.1 RP11-141C7.5 YTHDF3 PKD1L3 TEX12
XX-FW81066F1.2 CSNK2A3 AC098826.5 CD99P1 RPL23AP81 ZNF805 BMS1P2 RP11-605P22.1 CTD-2547E10.6 PDZK1P1 TMEM231 RP5-1065J22.4 ADRB3 OR2A1 AC027682.1 ZNF705A LRRC37A15P DEFB109D SEPTIN7P6 MISFA RP11-303G3.6 AC023908.1 CCDC150P1 RP3-454G6.2 LINC03124
AC005779.2 RP11-403I13.4 FGF10 EAF1 MRPL35P3 RPL23AP51 CLDN34 SFTA3 SIGLEC22P RCN1 FAM25A RP11-1277A3.2 BMS1P21 RP11-143H17.1 API5P2 BMS1P7 RPL13P6 TSSK1B RP11-407P15.1 SPINK7 RP11-113D6.10 BRI3BP AC007228.8 HCG22 IDI2
BP-2171C21.2 RP11-262H14.11 TAOK1 RP11-157L3.6 RP11-741G21.1 RPL13AP25 HSFY2 RP11-342A23.1 AC007389.1 CICP16 RP11-343C2.7 IFT70A HMGN2P27 RP11-77K12.5 MCPH1 RP11-363H12.1 RP11-508N22.9 HNRNPA1P62 ST13P5 WASHC2EP RP11-84A14.6 ANKRD7 TMED7-TICAM2 SUGT1P2 ZNF883
